Organism: Danio rerio
Source: FishEnrichr library Phenotype GeneRIF Predicted zscore
Set type: genes predicted for the term from their co-expression with genes already linked to it

Genes (87):
smarca4a, alcamb, vangl2, gspt1l, cdx4, fzd7b, plxnb2a.1, myf5, frem1b, plod1a, dla, arf1, cdon, cemip2, smarcc1a, ryk, foxa2, cxcl12b, dvl2, sec31a, fbl, panx1a, pes1, prim1, nucleolin,
yap1, bms1, znf503, ptch2, ism1, boc, ror2, meis3, foxa3, gli2a, dld, id1, neurog1, jam3b, ephb4b, nog1, hdac1, wnt5b, meox1, selenoh, wls, ybx1, elavl1a, gata6, sfrp1a,
notch3, fzd7a, lama1, krt8, hoxd4a, dlc, snai1a, pcdh18b, greb1, akt2, ewsr1a, efnb2b, igf2bp1, fbn3, csad, sae1, smo, her8a, her1, amotl2a, fgf3, rarab, hoxb1a, cxadr, ssrp1a,
cers2b, col18a1a, rbmx, gli2b, etv4, gpc4, cdh2, ajuba, lamb1a, fgfr1a, cdkn1ca, lfng

Gene list: fibroblast growth factor receptor signaling pathway
